secondary heart field specification
Danio rerio, ZFIN single-gene phenotypes, by affected structure or process

The process that results in the delineation of a specific region of the lateral mesoderm into the area which will form the majority of the mesodermal component of the right ventricle, arterial pole (outflow tract) and venous pole (inflow tract).

Identifier: GO:0003139
Synonyms: second heart field specification; SHF specification
Parent terms: is a heart field specification
Aspect: biological process

Genes whose perturbation gives this phenotype (2):
- hdac1 (histone deacetylase 1): (decreased occurrence) hdac1<nl18/nl18>; hsc6Tg ZDB-PUB-190516-21
- pbx4 (pre-B-cell leukemia transcription factor 4): (decreased occurrence) pbx4<b557/b557> (AB) ZDB-PUB-160116-5
